Organism: Nakaseomyces glabratus CBS 138
Source: Gene Ontology annotations
Aspect: biological process
Evidence codes: IEA electronic annotation; ISO sequence orthology

Genes annotated directly (4):
- ATP16 (F1F0 ATP synthase subunit delta): acts upstream of or within, IEA
- ATP6: acts upstream of or within, ISO PMID:12527359; IEA
- ATP8: acts upstream of or within, ISO PMID:12527359; IEA
- ATP9: acts upstream of or within, ISO PMID:12527359; IEA

Further genes annotated to more specific terms (1):
ATP2

GO term: proton motive force-driven ATP synthesis
The chemical reactions and pathways resulting in the formation of ATP driven by transport of protons across a membrane to generate an electrochemical gradient (proton-motive force).
Identifier: GO:0015986
Parent terms: is a ATP biosynthetic process
Child terms with annotated genes: proton motive force-driven mitochondrial ATP synthesis (1)
